Organism: Homo sapiens
Source: Gene Ontology annotations
Aspect: cellular component
Evidence codes: IEA electronic annotation; ISS sequence or structural similarity

Genes annotated directly (3):
- PLS1 (plastin 1): located in, IEA
- VCL (vinculin): located in, ISS
- KRT19 (keratin 19): located in, IEA

GO term: terminal web
An actin-rich cytoskeletal network located beneath the microvilli of the apical plasma membrane of polarized epithelial cells. In addition to actin filaments, the terminal web may contain actin-binding proteins, myosin motor proteins, and intermediate filaments. The terminal web can function as a contractile structure that influences the spatial distribution of microvilli as well as the development and morphogenesis of tissues containing polarized epithelial cells.
Identifier: GO:1990357
Parent terms: is a cortical actin cytoskeleton
